Gene list: MP:0000458 abnormal mandible morphology
Species: Mus musculus
Database: Enrichr library MGI Mammalian Phenotype 2017
Set type: genes associated with a phenotype

Genes (54):
- Cbfb (core binding factor beta)
- Vegfa (vascular endothelial growth factor A)
- Egfr (epidermal growth factor receptor)
- Fam20c (FAM20C, golgi associated secretory pathway kinase)
- Ybx1 (Y box protein 1)
- Zmpste24 (zinc metallopeptidase, STE24)
- Chrd (chordin)
- Amelx (amelogenin, X-linked)
- Ptch1 (patched 1)
- Ifitm5 (interferon induced transmembrane protein 5)
- Tnfrsf11b (tumor necrosis factor receptor superfamily, member 11b (osteoprotegerin))
- Otx2 (orthodenticle homeobox 2)
- Prrx1 (paired related homeobox 1)
- Hand2 (heart and neural crest derivatives expressed 2)
- Egr2 (early growth response 2)
- Col27a1 (collagen, type XXVII, alpha 1)
- Postn (periostin, osteoblast specific factor)
- Tfap2a (transcription factor AP-2, alpha)
- Ank (progressive ankylosis)
- Itgb1 (integrin beta 1 (fibronectin receptor beta))
- Fign (fidgetin)
- Ccnd1 (cyclin D1)
- Dlx5 (distal-less homeobox 5)
- Smad2 (SMAD family member 2)
- Hat1 (histone aminotransferase 1)
- Foxi3 (forkhead box I3)
- Wdr19 (WD repeat domain 19)
- Fuz (fuzzy planar cell polarity protein)
- Klf2 (Kruppel-like transcription factor 2 (lung))
- Lrrk1 (leucine-rich repeat kinase 1)
- Pax9 (paired box 9)
- Alkbh1 (alkB homolog 1, histone H2A dioxygenase)
- Ror2 (receptor tyrosine kinase-like orphan receptor 2)
- Rpgrip1l (Rpgrip1-like)
- Slc25a21 (solute carrier family 25 (mitochondrial oxodicarboxylate carrier), member 21)
- Ednra (endothelin receptor type A)
- Pappa2 (pappalysin 2)
- Zic3 (zinc finger protein of the cerebellum 3)
- Dlx6 (distal-less homeobox 6)
- Pitx2 (paired-like homeodomain transcription factor 2)
- Prdm16 (PR domain containing 16)
- Satb2 (special AT-rich sequence binding protein 2)
- Grb2 (growth factor receptor bound protein 2)
- Pthlh (parathyroid hormone-like peptide)
- Tgfb2 (transforming growth factor, beta 2)
- Tbx15 (T-box 15)
- Sfn (stratifin)
- Spry4 (sprouty RTK signaling antagonist 4)
- Hhat (hedgehog acyltransferase)
- Bmp7 (bone morphogenetic protein 7)
- Msx1 (msh homeobox 1)
- Cacna1s (calcium channel, voltage-dependent, L type, alpha 1S subunit)
- Grem2 (gremlin 2, DAN family BMP antagonist)
- Nabp2 (nucleic acid binding protein 2)
